microRNA set: NONHSAG023031
Species: Homo sapiens
Database: miEAA, NPInter mature

microRNAs (4):
- hsa-miR-29b-2-5p
- hsa-miR-296-3p
- hsa-miR-1249-3p
- hsa-miR-29a-5p
